GO term: mannosyltransferase activity
Species: Canis lupus familiaris
Database: Gene Ontology annotations
Description: Catalysis of the transfer of a mannosyl group to an acceptor molecule, typically another carbohydrate or a lipid.
Identifier: GO:0000030
Parent terms: is a hexosyltransferase activity
Child terms with annotated genes: alpha-1,6-mannosyltransferase activity (3); alpha-1,2-mannosyltransferase activity (4); alpha-1,3-mannosyltransferase activity (2); dolichyl-phosphate-mannose-protein mannosyltransferase activity (7); GPI mannosyltransferase activity (3); dolichyl-phosphate beta-D-mannosyltransferase activity (1); tRNA-queuosine(34) beta-mannosyltransferase activity (1); beta-1,4-mannosyltransferase activity (1); alpha-1,4-mannosyltransferase activity (1); GlcNAc(2)-PP-Dol mannosyltransferase activity (6)
Aspect: molecular function
Evidence codes: IBA biological aspect of ancestor; IEA electronic annotation

Genes annotated directly (2):
- ALG1 (ALG1 chitobiosyldiphosphodolichol beta-mannosyltransferase): enables, IEA; IBA
- DPY19L1 (dpy-19 like C-mannosyltransferase 1): enables, IEA; IBA

Genes annotated directly: enables, IEA (10):
PIGB, ALG3, POMT2, POMT1, ALG12, PIGZ, DPY19L4, DPY19L3, PIGV, ALG9

Genes annotated directly: enables, IBA; IEA (6):
DPY19L2 PIGM TMTC1 TMTC2 TMTC3 TMTC4

Further genes annotated to more specific terms (5):
- ALG11 (ALG11 alpha-1,2-mannosyltransferase)
- QTMAN (queuosine-tRNA mannosyltransferase)
- TMEM260 (transmembrane protein 260)
- DPM1 (dolichyl-phosphate mannosyltransferase subunit 1, catalytic)
- ALG2 (ALG2 alpha-1,3/1,6-mannosyltransferase)
